Organism: Schizosaccharomyces pombe
Source: Gene Ontology annotations
Aspect: molecular function
Evidence codes: IBA biological aspect of ancestor; IEA electronic annotation

Genes annotated directly (2):
- lrs1: enables, IEA; IBA
- SPOM_SPAC4G8.09: enables, IEA; IBA

GO term: leucine-tRNA ligase activity
Catalysis of the reaction: leucine + ATP + tRNA(Leu) = AMP + diphosphate + 2 H+ + Leu-tRNA(Leu).
Identifier: GO:0004823
Synonyms: leucyl-tRNA synthetase activity
Parent terms: is a aminoacyl-tRNA ligase activity
